GO term: interphase mitotic telomere clustering
Species: Aspergillus nidulans FGSC A4
Database: Gene Ontology annotations
Description: The process whereby the mitotic telomeres are gathered together during, or prior to, attachment to the nuclear envelope.
Identifier: GO:0120110
Synonyms: mitotic telomere clustering during interphase
Parent terms: is a telomere localization; part of mitotic telomere clustering and tethering at nuclear periphery
Aspect: biological process
Evidence codes: IEA electronic annotation

Genes annotated directly (1):
- ANIA_05815 (aurora family serine/threonine-protein kinase): involved in, IEA
